Organism: Rattus norvegicus
Source: Rat Genome Database disease ontology annotations
Evidence codes: ISO sequence orthology; ISS sequence or structural similarity

Genes annotated directly (10):
- Alms1 (ALMS1, centrosome and basal body associated protein): ISO from ClinVar PMID:17594715
- Bmp4 (bone morphogenetic protein 4): ISO from ClinVar
- Col11a1 (collagen type XI alpha 1 chain): ISO from ClinVar PMID:10486316
- Col11a2 (collagen type XI alpha 2 chain): ISO from ClinVar PMID:15922184; ISS from MouseDO
- Col2a1 (collagen type II alpha 1 chain): ISO from ClinVar PMID:10486316
- Col9a1 (collagen type IX alpha 1 chain): ISO from ClinVar PMID:25741868
- Col9a2 (collagen type IX alpha 2 chain): ISO from ClinVar PMID:21671392
- Col9a3 (collagen type IX alpha 3 chain): ISO from ClinVar PMID:24273071
- Loxhd1 (lipoxygenase homology PLAT domains 1): ISO from ClinVar PMID:28492532
- Lrp2 (LDL receptor related protein 2): ISO from ClinVar

Further genes annotated to more specific terms (1):
- Col1a1 (collagen type I alpha 1 chain)

Disease: Stickler syndrome
A syndrome that is characterized by a distinctive facial appearance, eye abnormalities, hearing loss, and joint problems.
Identifier: DOID:0080046
Parent terms: is a syndrome; is a connective tissue disease
Child terms with annotated genes: Stickler syndrome 2 (2); Stickler syndrome 1 (1); otospondylomegaepiphyseal dysplasia, autosomal dominant (2); Stickler Syndrome, Type VI (1); Stickler Syndrome, Type IV (1); Stickler Syndrome, Type V (1); Marshall/Stickler Syndrome (1); Stickler Syndrome, Type I, Nonsyndromic Ocular (1)
